PD153035
Homo sapiens, Probes & Drugs

Targets (35):
- ABCG2 (ATP binding cassette subfamily G member 2 (JR blood group)): cellular pActivity 5.7
- ABL1 (ABL proto-oncogene 1, non-receptor tyrosine kinase): biochemical pActivity 7.52
- CAMK1G (calcium/calmodulin dependent protein kinase IG): inhibitor; biochemical pActivity 5.86
- CAMK2B (calcium/calmodulin dependent protein kinase II beta): inhibitor; biochemical pActivity 6.39
- CDC7 (cell division cycle 7): inhibitor; biochemical pActivity 5.69
- CDK1 (cyclin dependent kinase 1): biochemical pActivity 4.0
- CYP1A2 (cytochrome P450 family 1 subfamily A member 2): biochemical pActivity 6.3
- CYP2C19 (cytochrome P450 family 2 subfamily C member 19): biochemical pActivity 5.7
- CYP2C9 (cytochrome P450 family 2 subfamily C member 9): biochemical pActivity 6.4
- CYP2D6 (cytochrome P450 family 2 subfamily D member 6 (gene/pseudogene)): biochemical pActivity 5.0
- CYP3A4 (cytochrome P450 family 3 subfamily A member 4): biochemical pActivity 5.3
- EGFR (epidermal growth factor receptor): inhibitor; biochemical pActivity 6.08
- EPHB2 (EPH receptor B2): biochemical pActivity 5.04
- ERBB2 (erb-b2 receptor tyrosine kinase 2): biochemical pActivity 7.16
- ERBB4 (erb-b2 receptor tyrosine kinase 4): cellular pActivity 7.31
- FBP1 (fructose-bisphosphatase 1): biochemical pActivity 6.0
- FBXO3 (F-box protein 3): biochemical pActivity 4.6
- FN3K (fructosamine 3 kinase): inhibitor; biochemical pActivity 5.67
- GAK (cyclin G associated kinase): inhibitor; biochemical pActivity 6.5; cellular pActivity 6.58
- KDM4E (lysine demethylase 4E): biochemical pActivity 4.45
- KDR (kinase insert domain receptor): biochemical pActivity 5.83
- LEF: biochemical pActivity 5.2
- MAPK1 (mitogen-activated protein kinase 1): biochemical pActivity 7.0
- MAPK10 (mitogen-activated protein kinase 10): inhibitor; biochemical pActivity 6.02
- MAPK11 (mitogen-activated protein kinase 11): biochemical pActivity 5.2
- MAPK12 (mitogen-activated protein kinase 12): biochemical pActivity 5.2
- MAPK13 (mitogen-activated protein kinase 13): biochemical pActivity 5.2
- MAPK14 (mitogen-activated protein kinase 14): biochemical pActivity 5.2
- MAPT (microtubule associated protein tau): biochemical pActivity 4.88
- MKNK1 (MAPK interacting serine/threonine kinase 1): biochemical pActivity 6.2
- PDGFRB (platelet derived growth factor receptor beta): cellular pActivity 4.66
- RIPK2 (receptor interacting serine/threonine kinase 2): inhibitor; biochemical pActivity 5.94
- RORC (RAR related orphan receptor C): biochemical pActivity 4.9
- SRC (SRC proto-oncogene, non-receptor tyrosine kinase): biochemical pActivity 5.85
- TSHR (thyroid stimulating hormone receptor): biochemical pActivity 4.4
